Organism: Homo sapiens
Source: Enrichr library lncHUB lncRNA Co-Expression
Set type: genes whose expression correlates most with the named gene across public RNA-seq samples
Resource: https://amp.pharm.mssm.edu/lnchub/

Genes (100):
- ADGRE2 (adhesion G protein-coupled receptor E2)
- AGO3 (argonaute RISC catalytic component 3)
- AGO4 (argonaute RISC component 4)
- ANKRD28 (ankyrin repeat domain 28)
- ANKRD36 (ankyrin repeat domain 36)
- ANKRD36B (ankyrin repeat domain 36B)
- ANKRD44 (ankyrin repeat domain 44)
- ARID1B (AT-rich interaction domain 1B)
- ARL17A (ARF like GTPase 17A)
- ARL17B (ARF like GTPase 17B)
- ATAD5 (ATPase family AAA domain containing 5)
- ATG16L2 (autophagy related 16 like 2)
- BIN2 (bridging integrator 2)
- BTBD18 (BTB domain containing 18)
- C11orf21 (chromosome 11 open reading frame 21)
- CARD8 (caspase recruitment domain family member 8)
- CCDC200 (coiled-coil domain containing 200)
- CD69 (CD69 molecule)
- CNTRL (centriolin)
- CSF3R (colony stimulating factor 3 receptor)
- DENND3 (DENN domain containing 3)
- DOCK2 (dedicator of cytokinesis 2)
- EBLN2 (endogenous Bornavirus like nucleoprotein 2)
- FAM117A (family with sequence similarity 117 member A)
- FAM186B (family with sequence similarity 186 member B)
- FLT3 (fms related receptor tyrosine kinase 3)
- GAB3 (GRB2 associated binding protein 3)
- GAPT (GRB2 binding adaptor protein, transmembrane)
- GCNT7 (glucosaminyl (N-acetyl) transferase family member 7)
- HELB (DNA helicase B)
- HELZ (helicase with zinc finger)
- HMBOX1 (homeobox containing 1)
- INO80D (INO80 complex subunit D)
- INPP5D (inositol polyphosphate-5-phosphatase D)
- IRGM (immunity related GTPase M)
- ITGA4 (integrin subunit alpha 4)
- KANSL1 (KAT8 regulatory NSL complex subunit 1)
- KMT2A (lysine methyltransferase 2A)
- KMT2D (lysine methyltransferase 2D)
- LINGO3 (leucine rich repeat and Ig domain containing 3)
- LRRC37A (leucine rich repeat containing 37A)
- LRRC37A2 (leucine rich repeat containing 37 member A2)
- MACROH2A1 (macroH2A.1 histone)
- MDM4 (MDM4 regulator of p53)
- MIS18BP1 (MIS18 binding protein 1)
- MPHOSPH9 (M-phase phosphoprotein 9)
- MPL (MPL proto-oncogene, thrombopoietin receptor)
- NFE2 (nuclear factor, erythroid 2)
- NKTR (natural killer cell triggering receptor)
- NPIPB5 (nuclear pore complex interacting protein family member B5)
- NPIPB6 (nuclear pore complex interacting protein family member B6)
- NPIPB8 (nuclear pore complex interacting protein family member B8)
- NPIPB9 (nuclear pore complex interacting protein family member B9)
- NUTM2G (NUT family member 2G)
- OCLM
- OGT (O-linked N-acetylglucosamine (GlcNAc) transferase)
- OR2AK2 (olfactory receptor family 2 subfamily AK member 2)
- OR2L2 (olfactory receptor family 2 subfamily L member 2)
- OR2L3 (olfactory receptor family 2 subfamily L member 3)
- OR2L5 (olfactory receptor family 2 subfamily L member 5)
- OR2L8 (olfactory receptor family 2 subfamily L member 8)
- OR52H1 (olfactory receptor family 52 subfamily H member 1)
- P2RY8 (P2Y receptor family member 8)
- PAN3 (poly(A) specific ribonuclease subunit PAN3)
- PARVG (parvin gamma)
- PHIP (PHIP subunit of CUL4-Ring ligase complex)
- PIKFYVE (phosphoinositide kinase, FYVE-type zinc finger containing)
- PRAM1 (PML-RARA regulated adaptor molecule 1)
- RASGRP2 (RAS guanyl releasing protein 2)
- RC3H1 (ring finger and CCCH-type domains 1)
- RGL4 (ral guanine nucleotide dissociation stimulator like 4)
- RUNX1 (RUNX family transcription factor 1)
- S100Z (S100 calcium binding protein Z)
- SMG1 (SMG1 nonsense mediated mRNA decay associated PI3K related kinase)
- SPDYE1 (speedy/RINGO cell cycle regulator family member E1)
- SPDYE16 (speedy/RINGO cell cycle regulator family member E16)
- SPDYE2 (speedy/RINGO cell cycle regulator family member E2)
- SPDYE21 (speedy/RINGO cell cycle regulator family member E21)
- SPDYE2B (speedy/RINGO cell cycle regulator family member E2B)
- SPDYE5 (speedy/RINGO cell cycle regulator family member E5)
- SPDYE6 (speedy/RINGO cell cycle regulator family member E6)
- SPDYE9 (speedy/RINGO cell cycle regulator family member E9)
- SPN (sialophorin)
- TAS2R43 (taste 2 receptor member 43)
- TAS2R46 (taste 2 receptor member 46)
- TEC (tec protein tyrosine kinase)
- TET2 (tet methylcytosine dioxygenase 2)
- TEX52 (testis expressed 52)
- TMPPE (transmembrane protein with metallophosphoesterase domain)
- TNRC6B (trinucleotide repeat containing adaptor 6B)
- TSPAN32 (tetraspanin 32)
- TSSK4 (testis specific serine kinase 4)
- USP15 (ubiquitin specific peptidase 15)
- VPS13C (vacuolar protein sorting 13 homolog C)
- WDFY2 (WD repeat and FYVE domain containing 2)
- ZNF169 (zinc finger protein 169)
- ZNF207 (zinc finger protein 207)
- ZNF70 (zinc finger protein 70)
- ZNF808 (zinc finger protein 808)
- ZNF852 (zinc finger protein 852)

Gene set: LINC00102
